Therapeutic Target Database, successful target

Drugs by highest clinical status
Approved: TECFIDERA (inhibitor)


Target: NFE2-related factor 2 pathway (Nrf2 pathway)
